amyotrophic lateral sclerosis type 19
Xenopus tropicalis, Alliance of Genome Resources disease annotations

An amyotrophic lateral sclerosis that has material basis in mutation in the ERBB4 gene on chromosome 2.

Identifier: DOID:0060210
Synonyms: ALS19; amyotrophic lateral sclerosis 19
Parent terms: is a amyotrophic lateral sclerosis
Evidence codes: IEA electronic annotation

Associated genes (1):
- erbb4 (erb-b2 receptor tyrosine kinase 4): implicated via orthology, IEA based on ERBB4 (Hsa)
